Organism: Xenopus laevis
Source: Gene Ontology annotations
Aspect: biological process
Evidence codes: IEA electronic annotation

Genes annotated directly (2):
- dnajc2.L (DnaJ heat shock protein family (Hsp40) member C2 L homeolog): acts upstream of or within, IEA
- dnajc2.S (DnaJ heat shock protein family (Hsp40) member C2 S homeolog): acts upstream of or within, IEA

GO term: 'de novo' cotranslational protein folding
The process of assisting in the correct noncovalent assembly of the ribosome-bound nascent chains of a multidomain protein whilst other parts of the protein are still being translated.
Identifier: GO:0051083
Synonyms: 'de novo' co-translational protein folding; multidomain protein assembly; nascent polypeptide association
Parent terms: is a 'de novo' protein folding
